Organism: Sus scrofa
Source: Gene Ontology annotations
Aspect: molecular function
Evidence codes: IEA electronic annotation

Genes annotated directly (1):
- ZMYND8 (zinc finger MYND-type containing 8): enables, IEA

GO term: histone H3K4me1 reader activity
A histone reader that recognizes a histone H3 monomethylated at lysine 4.
Identifier: GO:0140109
Parent terms: is a histone H3 reader activity
